# guanosine deaminase activity

Organism: Pseudomonas aeruginosa PAO1
Source: Gene Ontology annotations
Aspect: molecular function
Evidence codes: IBA biological aspect of ancestor

Catalysis of the reaction: guanosine + H2O + H+ = xanthosine + NH4+.

Genes annotated directly (1):
- PA2499 (deaminase): enables, IBA

Identifier: GO:0047974
Parent terms: is a hydrolase activity, acting on carbon-nitrogen (but not peptide) bonds, in cyclic amidines; is a deaminase activity
